# Unfavorable prognostic genes in Pancreatic Adenocarcinoma (TCGA) (part 1 of 2)

Organism: Homo sapiens
Source: Human Protein Atlas

Genes (887):
- PIK3CB: (potential, p 1.64e-4)
- NOLC1: (potential, p 3.63e-5)
- CLIC1: (potential, p 7.20e-4)
- P4HA1: (potential, p 7.01e-4)
- NEK7: (potential, p 8.50e-4)
- NUDT21 (nudix hydrolase 21): (potential, p 4.12e-4)
- TMA16: (potential, p 1.74e-4)
- SPRR1B: (validated, p 5.94e-5)
- PEX13: (potential, p 5.09e-4)
- RAB9A: (potential, p 3.18e-4)
- A2ML1: (validated, p 8.89e-4)
- PSMG2 (proteasome assembly chaperone 2): (potential, p 2.49e-4)
- LRG1 (leucine rich alpha-2-glycoprotein 1): (potential, p 5.61e-4)
- PDCD10 (programmed cell death 10): (validated, p 8.99e-4)
- CCNB2: (potential, p 3.54e-5)
- CDCA5: (potential, p 6.41e-6)
- DPYD: (potential, p 5.61e-4)
- KIF23: (validated, p 2.85e-5)
- TMEM154: (potential, p 9.70e-4)
- ENSG00000284969: (potential, p 2.99e-5)
- TNFRSF10A: (potential, p 2.42e-4)
- CDC27: (validated, p 8.21e-5)
- MRPS10: (potential, p 4.87e-4)
- ORC6: (validated, p 7.66e-4)
- PPM1J: (potential, p 3.36e-4)
- GRB7: (potential, p 7.07e-4)
- FGF2: (potential, p 5.26e-4)
- ALPP (alkaline phosphatase, placental): (potential, p 3.17e-4)
- ARL14: (potential, p 7.97e-4)
- PSMA2: (potential, p 1.09e-4)
- CLINT1: (potential, p 1.26e-4)
- SDHD: (potential, p 6.51e-5)
- CDCA8: (potential, p 8.18e-4)
- JAG1: (potential, p 2.92e-5)
- IGF2BP2: (validated, p 3.15e-4)
- ASPM: (potential, p 2.70e-4)
- EPHX4: (potential, p 6.05e-4)
- ZFP91: (potential, p 2.10e-5)
- MRPL3: (potential, p 1.72e-6)
- UNC93B1: (potential, p 5.19e-4)
- KCNK5: (potential, p 6.49e-4)
- SLC49A4: (potential, p 1.57e-4)
- TOB1: (potential, p 3.30e-4)
- NUFIP2: (potential, p 4.22e-4)
- C1orf174: (potential, p 3.30e-4)
- STEAP3: (potential, p 4.59e-4)
- MMP3: (potential, p 1.42e-4)
- PLAAT3: (potential, p 9.05e-7)
- PPP3R1: (potential, p 6.20e-4)
- CAPN2: (potential, p 6.98e-4)
- NPM1: (potential, p 1.29e-4)
- TMEM41A: (validated, p 1.01e-4)
- FAS: (potential, p 1.39e-4)
- NME1-NME2: (potential, p 8.11e-6)
- ARHGAP8: (potential, p 5.00e-4)
- HEATR5A: (potential, p 6.99e-4)
- RTF1: (potential, p 4.46e-4)
- ATL2: (potential, p 2.61e-4)
- SMS: (potential, p 8.47e-4)
- TNFSF10: (potential, p 1.02e-4)
- CD109: (potential, p 8.91e-4)
- KCMF1: (potential, p 3.89e-5)
- RRAS2: (validated, p 1.57e-4)
- EPS8 (EGFR pathway substrate 8, signaling adaptor): (validated, p 2.87e-6)
- KIF22: (potential, p 2.98e-4)
- CLMN: (potential, p 8.52e-5)
- RRM1 (ribonucleotide reductase catalytic subunit M1): (potential, p 4.50e-5)
- IRAK2: (validated, p 5.20e-4)
- GKN2: (potential, p 9.86e-5)
- PARP14: (validated, p 6.95e-4)
- NSD3: (potential, p 4.38e-4)
- GNL2: (potential, p 3.12e-4)
- CTNND1: (potential, p 9.04e-6)
- EPYC (epiphycan): (potential, p 2.90e-4)
- SPP1: (potential, p 1.55e-4)
- TANC1: (validated, p 8.80e-4)
- KLK13: (potential, p 5.76e-4)
- PPP1R14B: (potential, p 2.59e-4)
- SRRD: (validated, p 3.72e-4)
- SQLE: (potential, p 7.95e-4)
- CDK1: (validated, p 2.06e-6)
- POLE2: (validated, p 4.67e-4)
- DCUN1D1: (potential, p 5.29e-5)
- CALM2: (potential, p 5.73e-4)
- RIF1: (potential, p 8.79e-4)
- MTHFD1: (potential, p 8.88e-4)
- KIF2C: (potential, p 6.70e-4)
- COXFA4: (potential, p 9.14e-4)
- NCAPG (non-SMC condensin I complex subunit G): (potential, p 7.20e-6)
- RAD51AP1 (RAD51 associated protein 1): (validated, p 9.46e-5)
- FAM25A: (potential, p 1.88e-6)
- SGO2: (validated, p 2.88e-4)
- PTMA: (potential, p 8.53e-4)
- CCDC50: (potential, p 2.31e-4)
- NET1: (potential, p 3.55e-4)
- OAS2: (potential, p 1.07e-4)
- NHSL3: (potential, p 3.67e-4)
- PSME1: (potential, p 8.06e-4)
- WDR12: (potential, p 6.79e-4)
- SNRPD1: (potential, p 6.16e-4)
- E2F1: (potential, p 1.29e-4)
- DVL1: (potential, p 4.63e-4)
- LETM2: (potential, p 7.97e-5)
- RAB27B: (potential, p 1.49e-4)
- GJB4: (potential, p 1.04e-4)
- EPB41L1: (potential, p 8.33e-4)
- ERLIN1: (potential, p 3.49e-4)
- PPIA: (potential, p 6.29e-5)
- ORC4: (validated, p 5.86e-4)
- BZW2: (potential, p 4.19e-4)
- ITPRID2: (potential, p 2.31e-4)
- LOXL2: (potential, p 6.91e-4)
- KIF18B: (potential, p 4.38e-4)
- HNRNPR: (potential, p 6.29e-4)
- RAB10: (potential, p 4.12e-4)
- SLK (STE20 like kinase): (potential, p 1.11e-4)
- DYM: (potential, p 7.62e-4)
- FADD: (potential, p 8.91e-4)
- OAS1: (potential, p 3.22e-5)
- C19orf33: (potential, p 2.92e-4)
- FEN1: (potential, p 6.44e-4)
- FZD6: (validated, p 6.43e-5)
- PPP2CA: (potential, p 4.99e-4)
- MDM2: (validated, p 3.14e-4)
- RIPK2: (potential, p 3.93e-4)
- TNNT1: (validated, p 3.89e-4)
- GNA15: (potential, p 6.75e-4)
- B3GNT5: (validated, p 4.15e-4)
- APOL1: (potential, p 6.47e-4)
- ATG16L1: (potential, p 7.33e-4)
- TMEM144: (potential, p 7.19e-4)
- CLSPN: (potential, p 1.53e-4)
- SDC4: (potential, p 3.08e-4)
- BMAL2 (basic helix-loop-helix ARNT like 2): (validated, p 7.29e-8)
- MYO5B (myosin VB): (potential, p 4.22e-5)
- REXO2: (potential, p 3.65e-4)
- NIFK: (potential, p 1.55e-4)
- CRCT1: (potential, p 7.98e-4)
- CTNNA1: (potential, p 2.44e-4)
- SPDL1: (validated, p 2.81e-6)
- NSMCE2: (validated, p 7.53e-4)
- S100A16: (potential, p 3.11e-5)
- OSMR: (potential, p 9.13e-4)
- CXCL11 (C-X-C motif chemokine ligand 11): (potential, p 7.21e-4)
- TMEM123: (potential, p 3.63e-4)
- SMUG1: (potential, p 9.13e-4)
- SDCBP2: (potential, p 5.00e-4)
- HDLBP: (potential, p 6.52e-4)
- MAFF: (potential, p 6.66e-4)
- GAREM1: (potential, p 5.02e-5)
- FGD6: (potential, p 9.52e-5)
- COL7A1: (validated, p 1.55e-4)
- TM4SF1: (potential, p 7.66e-4)
- CENPN: (potential, p 1.38e-4)
- ECM1: (potential, p 4.10e-4)
- SCNN1A: (validated, p 2.14e-4)
- HBEGF (heparin binding EGF like growth factor): (potential, p 4.35e-4)
- PYGB (glycogen phosphorylase B): (potential, p 6.33e-4)
- CAV1: (potential, p 4.20e-4)
- GTSE1 (G2 and S-phase expressed 1): (potential, p 2.28e-5)
- EIF3D: (potential, p 2.64e-4)
- IFI35: (potential, p 1.15e-4)
- ACTL6A: (potential, p 1.53e-4)
- ESCO2: (potential, p 8.43e-4)
- ERO1A: (potential, p 6.78e-4)
- LDAH: (potential, p 6.87e-4)
- SERPINE1: (potential, p 4.02e-4)
- ECT2: (potential, p 1.34e-5)
- EXT2: (potential, p 5.25e-4)
- SPRR3: (potential, p 2.32e-5)
- GSTP1: (potential, p 8.31e-4)
- CTSV: (potential, p 6.01e-4)
- EFNB1: (potential, p 5.49e-4)
- PLPP2: (potential, p 6.14e-4)
- SACK1D: (potential, p 3.68e-5)
- TMEM265: (potential, p 7.12e-4)
- GREB1L: (validated, p 2.70e-4)
- DDX60: (potential, p 7.92e-5)
- BCL2L1: (potential, p 3.57e-4)
- CLMB (calcimembrin): (validated, p 2.30e-4)
- ARMC10: (potential, p 1.28e-4)
- INCENP (inner centromere protein): (potential, p 1.67e-5)
- LY75: (potential, p 3.37e-4)
- EML4: (potential, p 8.70e-4)
- ITGB6: (potential, p 7.31e-6)
- FAM162A: (potential, p 9.12e-4)
- S100A10: (potential, p 5.07e-5)
- SPTBN2 (spectrin beta, non-erythrocytic 2): (potential, p 3.58e-5)
- TUBA1C: (potential, p 5.29e-6)
- SKA3: (validated, p 2.78e-4)
- OSBPL10: (potential, p 2.08e-4)
- PRRC1: (potential, p 2.56e-4)
- SHCBP1: (validated, p 1.43e-7)
- DERA: (validated, p 2.67e-4)
- PAQR5: (validated, p 3.93e-5)
- MUC15: (validated, p 5.17e-4)
- ADAM10: (potential, p 2.06e-4)
- CHP1 (calcineurin like EF-hand protein 1): (potential, p 7.08e-4)
- TMEM126A (transmembrane protein 126A): (potential, p 9.23e-4)
- MGLL: (potential, p 4.38e-4)
- KCTD14: (potential, p 1.53e-4)
- ATR: (potential, p 4.00e-4)
- MYEOV (myeloma overexpressed): (potential, p 2.77e-6)
- SPIN4: (potential, p 8.22e-4)
- PRR15: (potential, p 2.51e-4)
- SP110: (potential, p 3.79e-4)
- HMGB1: (validated, p 5.41e-4)
- ANO1: (potential, p 6.07e-5)
- MED21: (potential, p 3.75e-4)
- HECTD1: (potential, p 7.02e-4)
- PLK1: (potential, p 4.35e-4)
- ARHGAP18: (validated, p 3.69e-4)
- PPP2R3A: (potential, p 1.19e-4)
- NUSAP1: (potential, p 4.12e-4)
- NTN4: (potential, p 4.38e-4)
- MRPL16: (potential, p 3.56e-4)
- PSMA4: (potential, p 4.80e-4)
- ALDH7A1: (potential, p 6.45e-4)
- RSL24D1: (potential, p 7.00e-4)
- RIPK4: (potential, p 4.07e-4)
- SLC39A10 (solute carrier family 39 member 10): (validated, p 1.08e-5)
- UNC13D: (validated, p 6.69e-4)
- CKAP2L: (validated, p 2.18e-5)
- GCNT2: (potential, p 2.85e-4)
- CLDN1 (claudin 1): (potential, p 1.90e-4)
- B3GNT3: (potential, p 4.33e-5)
- DDIT4: (validated, p 1.65e-4)
- IQGAP1: (potential, p 1.08e-5)
- PODXL: (potential, p 2.77e-4)
- ARHGAP12: (potential, p 5.12e-4)
- LYPD5: (potential, p 8.16e-4)
- FCF1: (potential, p 7.07e-5)
- KRT18: (potential, p 1.47e-4)
- RHOD: (validated, p 3.38e-4)
- LEMD1: (potential, p 1.10e-4)
- SSR3: (potential, p 3.03e-4)
- UTP25: (potential, p 8.64e-5)
- MASTL: (potential, p 1.33e-5)
- HTATIP2: (potential, p 1.72e-4)
- TGFA: (potential, p 2.31e-5)
- BACH1: (potential, p 7.45e-4)
- VPS26A: (potential, p 5.34e-4)
- RAB38: (potential, p 9.89e-4)
- AADAC: (potential, p 1.22e-5)
- EIF4G1: (potential, p 1.92e-4)
- UTP14A: (potential, p 6.78e-4)
- RNF7: (potential, p 4.83e-5)
- PSMD6: (potential, p 8.34e-4)
- DSG2: (potential, p 4.26e-4)
- RDH10: (potential, p 1.17e-4)
- EIF3A: (potential, p 2.03e-4)
- RBMXL1: (potential, p 1.19e-4)
- CKS2: (potential, p 8.99e-4)
- PDGFC: (potential, p 3.94e-4)
- BCLAF1 (BCL2 associated transcription factor 1): (potential, p 5.97e-4)
- GLRX3: (potential, p 8.19e-4)
- UBE2R2: (potential, p 6.60e-4)
- ADAM9: (potential, p 2.33e-5)
- SPTY2D1: (potential, p 7.23e-4)
- ASF1B: (potential, p 3.01e-6)
- GKN1: (potential, p 1.45e-4)
- DCTPP1: (potential, p 8.01e-4)
- MECOM: (potential, p 1.01e-4)
- TPX2: (validated, p 1.36e-5)
- NBN: (potential, p 6.15e-4)
- ACSL5: (potential, p 5.84e-4)
- NT5E: (potential, p 1.51e-7)
- SAV1: (potential, p 6.49e-5)
- MIX23: (validated, p 5.97e-5)
- GPSM2: (potential, p 6.66e-4)
- OXR1: (potential, p 7.53e-4)
- NTF4: (potential, p 7.50e-5)
- GSPT1: (potential, p 5.28e-5)
- PAICS (phosphoribosylaminoimidazole carboxylase and phosphoribosylaminoimidazolesuccinocarboxamide synthase): (potential, p 1.70e-5)
- FLRT3: (potential, p 4.11e-4)
- CYP4F11: (potential, p 4.83e-4)
- HROB: (validated, p 2.43e-5)
- CDCA3: (validated, p 2.43e-4)
- NAB1: (potential, p 7.44e-4)
- RBMS2: (potential, p 9.86e-4)
- RFLNA: (potential, p 8.13e-4)
- ANXA2: (potential, p 1.38e-5)
- DEPDC1B: (potential, p 5.58e-4)
- RFT1 (RFT1 glycolipid translocator homolog): (potential, p 7.27e-5)
- MUC1: (potential, p 4.90e-4)
- RACGAP1: (potential, p 2.07e-4)
- CSE1L (chromosome segregation 1 like): (potential, p 8.84e-4)
- OPA1: (potential, p 8.92e-4)
- TIFA: (potential, p 8.32e-4)
- PBK: (potential, p 3.76e-5)
- KIF14: (potential, p 2.01e-5)
- MOCOS: (potential, p 9.34e-5)
- COX6B2: (potential, p 1.33e-4)
- C3orf52: (potential, p 4.27e-4)
- WDR74: (potential, p 7.28e-4)
- RAP1B: (potential, p 3.42e-5)
- C11orf98: (potential, p 4.25e-4)
- GINS1: (potential, p 3.88e-6)
- KPNA7: (potential, p 7.58e-6)
- UBE2I: (validated, p 5.37e-4)
- SERPINB4: (potential, p 2.97e-4)
- CKLF-CMTM1: (potential, p 2.98e-5)
- MBNL2: (potential, p 1.92e-4)
- PRMT5: (potential, p 7.28e-4)
- BATF2: (potential, p 3.71e-4)
- SEC62: (potential, p 7.15e-4)
- CASP4: (potential, p 5.95e-5)
- TMOD3: (potential, p 3.11e-5)
- ULBP3: (potential, p 2.10e-4)
- LAMC2: (potential, p 7.41e-5)
- PSME2: (potential, p 9.81e-4)
- TYMS: (validated, p 1.81e-6)
- SMAGP: (potential, p 6.27e-5)
- BUB1B: (potential, p 5.41e-4)
- EZH2: (potential, p 3.12e-4)
- CXCL17: (potential, p 2.49e-4)
- ERGIC2: (validated, p 7.14e-5)
- PRXL2B: (potential, p 9.43e-4)
- IL18: (validated, p 4.43e-4)
- GMNN: (potential, p 1.17e-4)
- IL11: (validated, p 9.29e-4)
- DHX32: (potential, p 1.10e-4)
- PATL1: (validated, p 6.22e-4)
- YWHAG: (potential, p 9.03e-4)
- ATP2C1: (potential, p 7.01e-4)
- NUP107: (validated, p 8.55e-4)
- UBE2H: (potential, p 2.44e-4)
- DTL: (potential, p 3.66e-4)
- MCM2: (potential, p 3.55e-4)
- DOCK7: (potential, p 4.37e-4)
- APCDD1L: (validated, p 6.10e-4)
- TFG (trafficking from ER to golgi regulator): (potential, p 5.06e-4)
- MAL2: (potential, p 9.32e-5)
- GRHL2: (potential, p 4.24e-4)
- CCND1: (potential, p 2.24e-4)
- OIP5: (potential, p 1.48e-4)
- CHMP2B: (potential, p 1.32e-4)
- SGO1: (potential, p 6.26e-5)
- OSGIN2: (potential, p 3.76e-4)
- CPNE1: (validated, p 7.84e-4)
- SLFN5: (potential, p 7.48e-4)
- COPS2 (COP9 signalosome subunit 2): (potential, p 4.35e-4)
- MCM10: (validated, p 5.15e-4)
- PRKCI: (potential, p 2.05e-4)
- PLEK2: (potential, p 2.01e-4)
- PERP: (potential, p 2.60e-5)
- DDIAS (DNA damage induced apoptosis suppressor): (potential, p 2.54e-4)
- WDR3 (WD repeat domain 3): (potential, p 8.81e-4)
- AHNAK2: (potential, p 6.60e-5)
- MRPL11: (potential, p 9.92e-4)
- TRIM59: (potential, p 3.24e-4)
- MELK: (potential, p 6.60e-4)
- EEF2KMT: (potential, p 2.51e-4)
- CD58: (validated, p 7.68e-5)
- TRNT1: (potential, p 5.73e-4)
- GPR87 (G protein-coupled receptor 87): (validated, p 6.81e-6)
- ELOVL1: (potential, p 4.59e-4)
- MED30: (potential, p 3.61e-4)
- SQOR: (potential, p 4.91e-5)
- RRAS: (potential, p 3.60e-4)
- DPH6: (potential, p 2.93e-6)
- EXOC4: (potential, p 1.51e-4)
- WNT7A: (potential, p 5.75e-6)
- PDIA6: (potential, p 5.25e-4)
- MYOF: (potential, p 4.95e-4)
- VCL: (potential, p 6.70e-4)
- FRMD5: (validated, p 2.11e-4)
- DIAPH1: (validated, p 6.07e-4)
- OSBPL3: (potential, p 6.01e-4)
- NCAPH: (potential, p 2.38e-4)
- POLR1G: (potential, p 5.25e-4)
- HMGA1: (potential, p 7.18e-4)
- SERPINB7: (potential, p 1.45e-5)
- ORC1: (potential, p 4.99e-4)
- DTX3L: (potential, p 5.43e-4)
- MCM4: (potential, p 4.49e-4)
- FIRRM: (validated, p 2.66e-5)
- PARP4: (potential, p 6.30e-4)
- HRH1: (potential, p 1.21e-4)
- SMPD4: (potential, p 7.96e-5)
- GABRP: (potential, p 1.75e-4)
- CCDC43: (potential, p 3.44e-4)
- SLC25A24: (potential, p 2.86e-4)
- CSDE1: (potential, p 3.03e-4)
- WDR44 (WD repeat domain 44): (potential, p 8.09e-4)
- TMPRSS4 (transmembrane serine protease 4): (potential, p 1.37e-4)
- STK24: (potential, p 1.14e-4)
- FLNC: (potential, p 5.02e-4)
- SLC38A5: (potential, p 7.10e-4)
- ALDH3B1: (potential, p 8.36e-4)
- RNF168 (ring finger protein 168): (potential, p 8.94e-4)
- DIAPH3: (potential, p 6.87e-5)
- IL15RA: (potential, p 1.80e-4)
- KCNK1: (potential, p 1.18e-4)
- UGT2B7: (potential, p 5.27e-4)
- CORO2A: (potential, p 4.47e-4)
- PLS1: (potential, p 6.69e-4)
- CHMP4C: (potential, p 1.85e-4)
- TMEM258: (potential, p 2.18e-5)
- BAZ1A: (potential, p 1.46e-4)
- CGB5: (potential, p 7.09e-4)
- RAB6A: (potential, p 4.84e-4)
- KLK10: (potential, p 1.81e-4)
- DSG3: (potential, p 1.03e-5)
- CD2AP: (potential, p 2.28e-4)
- IGFL3: (potential, p 1.37e-4)
- HDIP1: (potential, p 4.20e-5)
- BCAR3: (validated, p 3.82e-4)
- RPS15A: (potential, p 7.12e-4)
- SLC5A3: (potential, p 1.26e-4)
- CDA: (validated, p 1.19e-5)
- PGGT1B: (potential, p 4.05e-4)
- NOP10: (potential, p 7.74e-4)
- MUC20 (mucin 20, cell surface associated): (potential, p 8.37e-4)
- NMD3: (validated, p 3.08e-5)
- NIP7: (potential, p 1.02e-4)
- TMEM139: (potential, p 2.27e-5)
- FERMT1: (potential, p 1.16e-5)
- IPO7: (potential, p 3.16e-6)
- METTL5: (potential, p 4.03e-5)
- PEDS1-UBE2V1 (PEDS1-UBE2V1 readthrough): (potential, p 6.12e-4)
- IARS2: (potential, p 5.18e-4)
- PRKDC: (potential, p 5.55e-4)
- MIER1 (MIER1 transcriptional regulator): (potential, p 4.92e-4)
- AP1S3: (potential, p 4.91e-5)
- EIF2AK2: (potential, p 1.70e-4)
- MMAA: (potential, p 5.15e-4)
- KIF20B: (validated, p 1.82e-5)
- TMC7 (transmembrane channel like 7): (potential, p 3.90e-4)
- CRACR2A: (potential, p 6.48e-4)
- FOXC1: (potential, p 3.68e-4)
- KIF4A: (potential, p 1.60e-6)
- ANXA3: (potential, p 2.29e-4)
- LDAF1: (potential, p 3.02e-5)
- RASA1: (potential, p 6.58e-4)
- PSMA6: (potential, p 3.47e-4)
- FLNB: (potential, p 2.37e-4)
- ITPKC: (potential, p 8.55e-4)
- KRT19: (potential, p 2.68e-5)
- CCNG2: (potential, p 5.96e-4)
- KLK8: (potential, p 8.21e-5)
- MKI67: (potential, p 5.08e-5)
- PLAAT2 (phospholipase A and acyltransferase 2): (potential, p 5.09e-5)
- ZNF480: (potential, p 5.45e-4)
